Organism: Homo sapiens
Source: ChEA3 tissue library, all tissues
Content: genes co-expressed with the factor in samples of this tissue

Co-expressed genes (300):
KLK2, ACP3, SPON2, SLC45A3, TMPRSS2, KLK4, AR, TRPM8, HOXB13, STEAP2, ACACA, TDRD1, FOXA1, C1orf116, SIM2, CWH43, CHRNA2, SRMS, KLK3, MARK2, DOP1B, SPTBN2, C9orf152, TRGV9, PRUNE2,
ABCC4, HOMER2, NUMA1, FOLH1, ARFGEF3, EPN3, PRAC1, FASN, SIPA1L3, SORD, PCNX3, EHF, GPR137, ANO7, TM7SF2, TGM4, SPDEF, CACNA1B, BCAM, GRHL2, NETO1, SLC9A2, NFIX, CANT1, CREB3L4,
ABHD2, STEAP1, LRRC26, NEFH, RDH11, POTEI, SLC30A4, ARHGAP6, RP11-40A7.2, CORO1B, ARHGEF26, AMD1, RERE, LMAN1L, KCNH6, CASZ1, ACSL3, NEDD4L, TRPV6, SLC60A2P1, RASSF3, AMACR, SEC16A, MCCC2, NAALADL2,
OTUB1, TBX3, NRARP, ZNF385B, SPATA20, CLDN8, C10orf62, USP54, HMGN2P46, KCNN2, RP13-1032I1.10, UBQLN3, CYP4F30P, RP11-599B13.9, PLXNB3, DMXL1, NDRG1, PPP1R2C, CRYBG1, CRISP3, GPRIN2, RP11-628J14.1, MIA3, TTC6, RP11-93O17.2,
SORD2P, RP11-24B13.2, DNAJC4, PLPP1, DNASE2B, MYO6, RP11-484L7.1, SMCP, NCAPD3, RP5-928E24.4, ZNF462, NOG, CHD6, ZBTB10, CDK19, ERG, LPIN3, HTATSF1P1, SPATA3, GOLGA6L7, CPSF1P1, CTD-2062F14.2, DEGS1, ALOX15B, PRM2,
RP11-154D6.2, ACSBG2, RNF122, SLC35E1, RPL7P16, MARVELD2, NTNG1, TRPM4, ARHGEF38, C3orf22, BMPR1B, CYP4F62P, RP11-354K4.1, LYPD4, PRR30, BUD13P1, IBA57, PDE9A, SMKR1, C6orf132, GATA2, EEF1A2, ZNF414, MPC2, LELP1,
WWC1, SHROOM3, TJP1, GOLGA6L2, SH3RF1, BOD1L2, HIPK2, UBL4B, POTEH, MAML3, RP11-566K19.5, ERGIC1, SPZ1, KLLN, ICA1, VWA2, SPATA4, RBM47, LPAR3, AKAP1, RP11-38O23.4, HID1, SYNGR2, BPNT1, FGFRL1,
TRGC1, TRIB1, CTA-246H3.8, HS3ST1, HPN, RALGAPA2, ZDHHC19, ENDOD1, SSTR5, ZNF688, RPS6KA6, GBP1P1, GOLM1, RAB12, TBATA, SCYL1, NABP1, PRNT, ECPAS, NFIC, RP11-404K5.2, PTPN3, MARCKSL1P2, VRK3, SRGAP1,
TMCO5B, TENM1, ELK4, FLNB, EVX2, NPIPB4, TCP11, HMGN1P14, CLPB, TSSK6, GTF2IP13, CHPT1, TEX44, PHF7, CRISP2, PRKD1, ARHGEF37, RP11-578F21.4, GREB1, BPIFA3, PHF12, ATP2C1, NUBPL, RNF168, SLC4A4,
FAAH, AFF1, ODF1, PLEKHA3, COBLL1, SPEM2, PLA2G4F, AC000367.1, LPP, TSSK2, EIF4G1, PRM1, BTN3A2, PMEPA1, RP11-249L12.1, SHOX, ACTL7B, EP300, CAPZA3, TBC1D28, FAR2P2, SLC25A45, RP11-179A10.2, SHROOM2, MORC2,
PLA1A, SLC25A48, MTRNR2L11, RPS6P21, PCSK4, PCDHB1, IRF2BPL, LIPH, ITPR3, TPD52, PRAC2, PGK2, FAM124A, NEK8, CEP43, POTEG, TEX38, NUPR1, MS4A14, ZNF217, DCUN1D3, CACNA1D, ANKRD17, CHST5, GOLGA8F,
MIX23, RP11-483E23.2, FBXL17, HOXA13, GTF2IP20, MAGEA2B, SYT7, DRICH1, PPP3CA, MIXL1, STK39, PRRC2A, RP11-358L22.2, MESP1, FEM1A, ACTL10, RPSAP48, PDIA4, HDLBP, RP11-613H2.1, MYO15A, CIMAP1D, PNPLA7, NSUN4, PLD5

Transcription factor: NKX3-1 (NK3 homeobox 1)
